Organism: Homo sapiens
Source: miEAA, miRWalk GO mature

microRNAs (30):
hsa-let-7b-5p hsa-let-7e-5p hsa-miR-1-3p hsa-miR-10a-5p hsa-miR-1296-5p hsa-miR-130b-3p hsa-miR-141-3p hsa-miR-148b-3p hsa-miR-17-5p hsa-miR-181b-5p hsa-miR-18a-3p hsa-miR-192-5p hsa-miR-193b-3p hsa-miR-196a-5p hsa-miR-19b-3p hsa-miR-200a-3p hsa-miR-200b-3p hsa-miR-200c-3p hsa-miR-218-5p hsa-miR-26b-5p hsa-miR-28-5p hsa-miR-330-5p hsa-miR-365a-3p hsa-miR-373-3p hsa-miR-375-3p
hsa-miR-429 hsa-miR-484 hsa-miR-615-3p hsa-miR-92a-3p hsa-miR-99a-5p

microRNA set: GO0031463 cul3 ring ubiquitin ligase complex
